Phenotype: normal protein exit from Cdr2 medial cortical node complex during cellular response to osmotic stress
Species: Schizosaccharomyces pombe
Database: PomBase single-locus phenotype annotations
Description: A cellular process phenotype observed in the vegetative growth phase of the life cycle in which movement of a protein away from Cdr2 medial cortical node complexes during a cellular response to osmotic stress is normal (i.e. indistinguishable from wild type).
Identifier: FYPO:0006724
Synonyms: normal protein exit from Cdr2 medial cortical node complex during cellular response to osmotic stress during vegetative growth
Parent terms: is a normal protein localization during vegetative growth

Genes whose perturbation gives this phenotype (1):
- sty1 (mitogen-activated protein kinase Sty1): sty1-T97A (amino_acid_mutation, Not assayed or wild type, microscopy) PMID:28924043
